CD14 expressed
Homo sapiens, miEAA, Published Immune cells mature

microRNAs (253):
hsa-let-7a-5p, hsa-let-7b-3p, hsa-let-7b-5p, hsa-let-7c-5p, hsa-let-7d-3p, hsa-let-7d-5p, hsa-let-7e-5p, hsa-let-7f-1-3p, hsa-let-7f-5p, hsa-let-7g-5p, hsa-let-7i-3p, hsa-let-7i-5p, hsa-miR-100-5p, hsa-miR-101-3p, hsa-miR-103a-3p, hsa-miR-106b-5p, hsa-miR-107, hsa-miR-1202, hsa-miR-1207-5p, hsa-miR-1225-3p, hsa-miR-1225-5p, hsa-miR-1227-3p, hsa-miR-1228-3p, hsa-miR-1229-3p, hsa-miR-1234-3p,
hsa-miR-1237-3p, hsa-miR-1238-3p, hsa-miR-1246, hsa-miR-1249-3p, hsa-miR-125b-5p, hsa-miR-126-3p, hsa-miR-1260a, hsa-miR-1260b, hsa-miR-1268a, hsa-miR-1275, hsa-miR-128-3p, hsa-miR-1281, hsa-miR-129-1-3p, hsa-miR-129-2-3p, hsa-miR-1290, hsa-miR-1305, hsa-miR-130a-3p, hsa-miR-130b-3p, hsa-miR-140-3p, hsa-miR-140-5p, hsa-miR-141-3p, hsa-miR-142-3p, hsa-miR-142-5p, hsa-miR-145-5p, hsa-miR-146a-5p,
hsa-miR-146b-5p, hsa-miR-148a-3p, hsa-miR-148b-3p, hsa-miR-149-5p, hsa-miR-150-5p, hsa-miR-151a-3p, hsa-miR-151a-5p, hsa-miR-152-3p, hsa-miR-1537-3p, hsa-miR-1539, hsa-miR-155-5p, hsa-miR-15a-3p, hsa-miR-15a-5p, hsa-miR-15b-3p, hsa-miR-15b-5p, hsa-miR-16-2-3p, hsa-miR-16-5p, hsa-miR-17-3p, hsa-miR-17-5p, hsa-miR-181a-3p, hsa-miR-181a-5p, hsa-miR-181b-5p, hsa-miR-181c-5p, hsa-miR-181d-5p, hsa-miR-1825,
hsa-miR-185-5p, hsa-miR-186-5p, hsa-miR-188-5p, hsa-miR-18a-5p, hsa-miR-18b-3p, hsa-miR-18b-5p, hsa-miR-191-3p, hsa-miR-191-5p, hsa-miR-1914-3p, hsa-miR-1915-3p, hsa-miR-193a-3p, hsa-miR-195-5p, hsa-miR-197-3p, hsa-miR-1973, hsa-miR-199a-3p, hsa-miR-199b-5p, hsa-miR-19a-3p, hsa-miR-19b-1-5p, hsa-miR-19b-3p, hsa-miR-200c-3p, hsa-miR-20a-3p, hsa-miR-20a-5p, hsa-miR-20b-5p, hsa-miR-21-3p, hsa-miR-21-5p,
hsa-miR-2116-3p, hsa-miR-212-3p, hsa-miR-22-3p, hsa-miR-22-5p, hsa-miR-221-3p, hsa-miR-221-5p, hsa-miR-222-3p, hsa-miR-223-3p, hsa-miR-223-5p, hsa-miR-23a-3p, hsa-miR-23a-5p, hsa-miR-23b-3p, hsa-miR-23c, hsa-miR-24-3p, hsa-miR-25-3p, hsa-miR-26a-5p, hsa-miR-26b-3p, hsa-miR-26b-5p, hsa-miR-27a-3p, hsa-miR-27b-3p, hsa-miR-28-3p, hsa-miR-28-5p, hsa-miR-2861, hsa-miR-296-5p, hsa-miR-29a-3p,
hsa-miR-29b-3p, hsa-miR-29c-3p, hsa-miR-29c-5p, hsa-miR-301a-3p, hsa-miR-301b-3p, hsa-miR-30a-5p, hsa-miR-30b-5p, hsa-miR-30c-5p, hsa-miR-30d-5p, hsa-miR-30e-3p, hsa-miR-30e-5p, hsa-miR-3162-5p, hsa-miR-3180-5p, hsa-miR-3195, hsa-miR-3196, hsa-miR-3198, hsa-miR-32-5p, hsa-miR-320a-3p, hsa-miR-320b, hsa-miR-320c, hsa-miR-320d, hsa-miR-320e, hsa-miR-324-3p, hsa-miR-324-5p, hsa-miR-326,
hsa-miR-328-3p, hsa-miR-331-3p, hsa-miR-335-5p, hsa-miR-338-3p, hsa-miR-339-3p, hsa-miR-339-5p, hsa-miR-33a-5p, hsa-miR-33b-3p, hsa-miR-340-3p, hsa-miR-340-5p, hsa-miR-342-3p, hsa-miR-342-5p, hsa-miR-345-5p, hsa-miR-34a-5p, hsa-miR-361-3p, hsa-miR-361-5p, hsa-miR-3613-3p, hsa-miR-3614-5p, hsa-miR-362-3p, hsa-miR-362-5p, hsa-miR-363-3p, hsa-miR-3646, hsa-miR-3651, hsa-miR-365a-3p, hsa-miR-3665,
hsa-miR-3679-3p, hsa-miR-3679-5p, hsa-miR-374a-5p, hsa-miR-374b-5p, hsa-miR-374c-5p, hsa-miR-378a-3p, hsa-miR-378a-5p, hsa-miR-3907, hsa-miR-421, hsa-miR-423-3p, hsa-miR-423-5p, hsa-miR-424-5p, hsa-miR-425-3p, hsa-miR-425-5p, hsa-miR-4257, hsa-miR-4261, hsa-miR-4281, hsa-miR-4284, hsa-miR-4286, hsa-miR-4291, hsa-miR-4299, hsa-miR-4306, hsa-miR-4310, hsa-miR-4312, hsa-miR-4313,
hsa-miR-4317, hsa-miR-4323, hsa-miR-450a-5p, hsa-miR-451a, hsa-miR-454-3p, hsa-miR-484, hsa-miR-487b-3p, hsa-miR-494-3p, hsa-miR-500a-3p, hsa-miR-500a-5p, hsa-miR-501-3p, hsa-miR-502-3p, hsa-miR-502-5p, hsa-miR-505-3p, hsa-miR-513a-5p, hsa-miR-513b-5p, hsa-miR-532-3p, hsa-miR-532-5p, hsa-miR-542-3p, hsa-miR-542-5p, hsa-miR-550a-5p, hsa-miR-563, hsa-miR-572, hsa-miR-574-3p, hsa-miR-574-5p,
hsa-miR-575, hsa-miR-582-3p, hsa-miR-582-5p, hsa-miR-590-5p, hsa-miR-602, hsa-miR-634, hsa-miR-638, hsa-miR-642b-3p, hsa-miR-652-3p, hsa-miR-660-5p, hsa-miR-664a-3p, hsa-miR-7-1-3p, hsa-miR-7-5p, hsa-miR-744-5p, hsa-miR-762, hsa-miR-766-3p, hsa-miR-769-5p, hsa-miR-770-5p, hsa-miR-874-3p, hsa-miR-877-3p, hsa-miR-92a-3p, hsa-miR-92b-3p, hsa-miR-93-3p, hsa-miR-93-5p, hsa-miR-933,
hsa-miR-939-5p, hsa-miR-940, hsa-miR-98-5p
